# spermatogenic failure 94

Organism: Homo sapiens
Source: Alliance of Genome Resources disease annotations
Evidence codes: IAGP association of genotype and phenotype

A spermatogenic failure characterized by multiple morphologic abnormalities of the sperm flagella and markedly reduced progressive sperm motility that has material basis in homozygous mutation in the CCDC146 gene on chromosome 7q11.23.

Associated genes (1):
- CCDC146 (coiled-coil domain containing 146): implicated, IAGP

Identifier: DOID:0070593
Synonyms: SPGF94
Parent terms: is a autosomal recessive disease; is a spermatogenic failure
